# anemia, sideroblastic, 5

Organism: Homo sapiens
Source: GenCC gene-disease validity submissions

Genes (1):
- HSCB (HscB mitochondrial iron-sulfur cluster cochaperone): limited (unknown, Labcorp Genetics (formerly Invitae)) PMID:32634119; moderate (autosomal recessive, PanelApp Australia) PMID:32634119

Identifier: MONDO:0030436
